Organism: Homo sapiens
Source: Enrichr library Virus-Host PPI P-HIPSTer 2020
Set type: human proteins that interact, or are predicted to interact, with a virus or viral protein
Resource: http://phipster.org/

Genes (56):
- DAAM1 (dishevelled associated activator of morphogenesis 1)
- HLA-DRB5 (major histocompatibility complex, class II, DR beta 5)
- HLA-E (major histocompatibility complex, class I, E)
- HFE (homeostatic iron regulator)
- HLA-DOB (major histocompatibility complex, class II, DO beta)
- TAPBP (TAP binding protein)
- KIR3DS1 (killer cell immunoglobulin like receptor, three Ig domains and short cytoplasmic tail 1)
- LILRB2 (leukocyte immunoglobulin like receptor B2)
- HLA-F (major histocompatibility complex, class I, F)
- RBL1 (RB transcriptional corepressor like 1)
- RB1 (RB transcriptional corepressor 1)
- HLA-H (major histocompatibility complex, class I, H (pseudogene))
- EZR (ezrin)
- HLA-DRB1 (major histocompatibility complex, class II, DR beta 1)
- LILRB1 (leukocyte immunoglobulin like receptor B1)
- HLA-DOA (major histocompatibility complex, class II, DO alpha)
- HLA-DQA1 (major histocompatibility complex, class II, DQ alpha 1)
- FMNL1 (formin like 1)
- HLA-DQA2 (major histocompatibility complex, class II, DQ alpha 2)
- ULBP2 (UL16 binding protein 2)
- CD1C (CD1c molecule)
- SRPK2 (SRSF protein kinase 2)
- STAT3 (signal transducer and activator of transcription 3)
- PFAS (phosphoribosylformylglycinamidine synthase)
- MICA (MHC class I polypeptide-related sequence A)
- VCAM1 (vascular cell adhesion molecule 1)
- HLA-C (major histocompatibility complex, class I, C)
- FASLG (Fas ligand)
- BAG3 (BAG cochaperone 3)
- BRCA1 (BRCA1 DNA repair associated)
- HLA-DPA1 (major histocompatibility complex, class II, DP alpha 1)
- AZGP1 (alpha-2-glycoprotein 1, zinc-binding)
- KDM6B (lysine demethylase 6B)
- CTNNB1 (catenin beta 1)
- HLA-DRA (major histocompatibility complex, class II, DR alpha)
- TAPBPL (TAP binding protein like)
- B2M (beta-2-microglobulin)
- DIAPH1 (diaphanous related formin 1)
- RAET1G (retinoic acid early transcript 1G)
- FN1 (fibronectin 1)
- STAT1 (signal transducer and activator of transcription 1)
- GRB2 (growth factor receptor bound protein 2)
- CD8A (CD8 subunit alpha)
- HLA-A (major histocompatibility complex, class I, A)
- HLA-DMA (major histocompatibility complex, class II, DM alpha)
- SRC (SRC proto-oncogene, non-receptor tyrosine kinase)
- VARS1 (valyl-tRNA synthetase 1)
- TTN (titin)
- ARRB2 (arrestin beta 2)
- ITGA4 (integrin subunit alpha 4)
- PDE4D (phosphodiesterase 4D)
- HLA-G (major histocompatibility complex, class I, G)
- RBL2 (RB transcriptional corepressor like 2)
- RAET1L (retinoic acid early transcript 1L)
- DIDO1 (death inducer-obliterator 1)
- HLA-B (major histocompatibility complex, class I, B)

Gene list: Human adenovirus 56 19K protein (gene: E3)
